Organism: Rattus norvegicus
Source: Gene Ontology annotations
Aspect: biological process
Evidence codes: ISO sequence orthology; ISS sequence or structural similarity

Genes annotated directly (1):
- Aqp4 (aquaporin 4): involved in, ISS; ISO

Genes annotated directly: acts upstream of or within, ISO (22):
Ccdc39 Ccdc57 Cfap221 Cfap43 Cfap45 Cfap53 Cfap54 Cwh43 Daw1 Dnaaf11 Dnaaf3 Dnah9 Gmnc Jhy Katnip Nherf1 Odad3 Odad4 Spag16 Spag6l Spef2 Ulk4

GO term: cerebrospinal fluid circulation
The neurological system process driven by motile cilia on ependymal cells of the brain by which cerebrospinal fluid circulates from the sites of secretion to the sites of absorption. In ventricular cavities, the flow is unidirectional and rostrocaudal, in subarachnoid spaces, the flow is multi-directional.
Identifier: GO:0090660
Synonyms: cerebrospinal fluid flow; CSF circulation; CSF flow
Parent terms: is a epithelial cilium movement involved in extracellular fluid movement; is a nervous system process
